# Naive CD4+ T cell:Blood

Organism: Homo sapiens
Source: Enrichr library CellMarker Augmented 2021
Set type: marker genes of a cell type
Resource: http://biocc.hrbmu.edu.cn/CellMarker/

Genes (99):
- AIF1 (allograft inflammatory factor 1)
- ALOX5AP (arachidonate 5-lipoxygenase activating protein)
- AOAH (acyloxyacyl hydrolase)
- ARHGAP15 (Rho GTPase activating protein 15)
- ARHGAP25 (Rho GTPase activating protein 25)
- ARHGAP30 (Rho GTPase activating protein 30)
- ARHGAP9 (Rho GTPase activating protein 9)
- BIN2 (bridging integrator 2)
- C11orf21 (chromosome 11 open reading frame 21)
- C16orf54 (chromosome 16 open reading frame 54)
- C1orf162 (chromosome 1 open reading frame 162)
- CCR2 (C-C motif chemokine receptor 2)
- CCR5 (C-C motif chemokine receptor 5)
- CD2 (CD2 molecule)
- CD244 (CD244 molecule)
- CD300A (CD300a molecule)
- CD37 (CD37 molecule)
- CD3E (CD3 epsilon subunit of T-cell receptor complex)
- CD4 (CD4 molecule)
- CD48 (CD48 molecule)
- CD52 (CD52 molecule)
- CD53 (CD53 molecule)
- CD84 (CD84 molecule)
- CD86 (CD86 molecule)
- CEACAM21 (CEA cell adhesion molecule 21)
- CTSS (cathepsin S)
- CYTH4 (cytohesin 4)
- CYTIP (cytohesin 1 interacting protein)
- DOCK8 (dedicator of cytokinesis 8)
- DOK2 (docking protein 2)
- DPEP2 (dipeptidase 2)
- EVI2B (ecotropic viral integration site 2B)
- FCER1G (Fc epsilon receptor Ig)
- FCGR3A (Fc gamma receptor IIIa)
- FGR (FGR proto-oncogene, Src family tyrosine kinase)
- GBP5 (guanylate binding protein 5)
- GIMAP1 (GTPase, IMAP family member 1)
- GIMAP2 (GTPase, IMAP family member 2)
- GIMAP4 (GTPase, IMAP family member 4)
- GIMAP5 (GTPase, IMAP family member 5)
- GIMAP6 (GTPase, IMAP family member 6)
- GIMAP7 (GTPase, IMAP family member 7)
- GIMAP8 (GTPase, IMAP family member 8)
- GMFG (glia maturation factor gamma)
- GPR183 (G protein-coupled receptor 183)
- GPR65 (G protein-coupled receptor 65)
- HCLS1 (hematopoietic cell-specific Lyn substrate 1)
- HCST (hematopoietic cell signal transducer)
- IKZF1 (IKAROS family zinc finger 1)
- IL10RA (interleukin 10 receptor subunit alpha)
- IL16 (interleukin 16)
- IL2RG (interleukin 2 receptor subunit gamma)
- ITGAL (integrin subunit alpha L)
- ITGAM (integrin subunit alpha M)
- ITGB2 (integrin subunit beta 2)
- JAML (junction adhesion molecule like)
- LAIR1 (leukocyte associated immunoglobulin like receptor 1)
- LAPTM5 (lysosomal protein transmembrane 5)
- LCP2 (lymphocyte cytosolic protein 2)
- LILRB2 (leukocyte immunoglobulin like receptor B2)
- LSP1 (lymphocyte specific protein 1)
- LST1 (leukocyte specific transcript 1)
- LY86 (lymphocyte antigen 86)
- MNDA (myeloid cell nuclear differentiation antigen)
- MPEG1 (macrophage expressed 1)
- MYO1F (myosin IF)
- MYO1G (myosin IG)
- NCF1 (neutrophil cytosolic factor 1)
- NCF1B (neutrophil cytosolic factor 1B (pseudogene))
- NCF1C (neutrophil cytosolic factor 1C (pseudogene))
- NCF4 (neutrophil cytosolic factor 4)
- NCKAP1L (NCK associated protein 1 like)
- NKG7 (natural killer cell granule protein 7)
- PARVG (parvin gamma)
- PIK3CG (phosphatidylinositol-4,5-bisphosphate 3-kinase catalytic subunit gamma)
- PIK3R5 (phosphoinositide-3-kinase regulatory subunit 5)
- PLEK (pleckstrin)
- PSTPIP1 (proline-serine-threonine phosphatase interacting protein 1)
- PTPRC (protein tyrosine phosphatase receptor type C)
- RASAL3 (RAS protein activator like 3)
- RCSD1 (RCSD domain containing 1)
- RNASE6 (ribonuclease A family member 6)
- SAMSN1 (SAM domain, SH3 domain and nuclear localization signals 1)
- SASH3 (SAM and SH3 domain containing 3)
- SELL (selectin L)
- SELPLG (selectin P ligand)
- SLA (Src like adaptor)
- SLAMF1 (signaling lymphocytic activation molecule family member 1)
- SLAMF6 (SLAM family member 6)
- SNX20 (sorting nexin 20)
- TAGAP (T cell activation RhoGTPase activating protein)
- TBC1D10C (TBC1 domain family member 10C)
- TIPE2 (TNF alpha induced protein 8 like 2)
- TNFRSF1B (TNF receptor superfamily member 1B)
- TNFSF8 (TNF superfamily member 8)
- TRAF3IP3 (TRAF3 interacting protein 3)
- TYROBP (transmembrane immune signaling adaptor TYROBP)
- VNN2 (vanin 2)
- WAS (WASP actin nucleation promoting factor)
